GENERALIZED HYPOTONIA
Homo sapiens, Enrichr library ClinVar 2025

Set type: genes associated with a disease
Resource: https://www.ncbi.nlm.nih.gov/clinvar/

Genes (9):
ASXL3, CACNA1A, CAMK2G, HACE1, MAGEL2, PURA, SMARCC2, SRD5A3, TMEM67
